sphingosine-1-phosphate receptor signaling pathway
Mus musculus, Gene Ontology annotations

A G protein-coupled receptor signaling pathway initiated by sphingosine-1-phosphate binding to its receptor on the surface of a cell, and ending with the regulation of a downstream cellular process, e.g. transcription.

Identifier: GO:0003376
Synonyms: S1P receptor signaling pathway; S1P-activated G-protein coupled receptor signaling pathway; S1P-activated GPCR signaling pathway; S1P-stimulated signal transduction pathway
Parent terms: is a G protein-coupled receptor signaling pathway; is a sphingolipid mediated signaling pathway
Aspect: biological process
Evidence codes: IBA biological aspect of ancestor; IDA direct assay; IEA electronic annotation; IGI genetic interaction; IMP mutant phenotype; ISO sequence orthology; ISS sequence or structural similarity

Genes annotated directly (7):
- Cd69 (CD69 antigen): acts upstream of or within, ISO
- Pik3cb (phosphatidylinositol-4,5-bisphosphate 3-kinase catalytic subunit beta): involved in, IGI with Pik3cd (part of positive regulation of endothelial cell migration; occurs in lung endothelial cell) PMID:18558630; IEA; ISO
- Pik3cg (phosphatidylinositol-4,5-bisphosphate 3-kinase catalytic subunit gamma): involved in, IMP (part of positive regulation of endothelial cell migration; occurs in lung endothelial cell) PMID:18558630; IEA; ISO
- Mfsd2b (MFSD2 lysolipid transporter B, sphingolipid): involved in, IDA PMID:33785361
- S1pr1 (sphingosine-1-phosphate receptor 1): involved in, IMP PMID:11032855; ISS; IBA; IEA; 1 more
- Spns2 (SPNS lysolipid transporter 2, sphingosine-1-phosphate): acts upstream of or within, IMP PMID:22406534; IMP PMID:23180825 | involved in, IDA PMID:23103166; IDA PMID:33785361; IDA PMID:34260944; IBA
- S1pr2 (sphingosine-1-phosphate receptor 2): involved in, IMP PMID:23106337; IBA; IEA; ISO

Genes annotated directly: involved in, IEA (6):
Gpr3 Gpr6 S1pr3 S1pr5 Sphk1 Sphk2

Genes annotated directly: involved in, IEA; ISO (4):
- Akt1 (Akt serine/threonine kinase 1)
- Ezr (ezrin)
- Rac1 (Rac family small GTPase 1)
- S1pr4 (sphingosine-1-phosphate receptor 4)
